# regulation of synaptic transmission, glutamatergic (GO:0051966)

Organism: Drosophila melanogaster
Source: FlyEnrichr library GO Biological Process GeneRIF
Set type: genes linked to the term through PubMed papers that mention both

Genes (9):
- 247782
- Fmr1 (Fragile X messenger ribonucleoprotein 1)
- hang (hangover)
- Mad (Mothers against dpp)
- mGluR (metabotropic Glutamate Receptor)
- mir-1000 (mir-1000 stem loop)
- Nrx-1 (Neurexin 1)
- S6kII (Ribosomal protein S6 kinase II)
- VGlut (Vesicular glutamate transporter)
